Organism: Homo sapiens
Source: miEAA, GO Annotations indirect mature

microRNAs (73):
hsa-miR-1226-3p hsa-miR-122b-5p hsa-miR-124-3p hsa-miR-1247-3p hsa-miR-125b-1-3p hsa-miR-129-5p hsa-miR-1305 hsa-miR-130a-3p hsa-miR-130b-3p hsa-miR-133a-3p hsa-miR-1468-3p hsa-miR-192-5p hsa-miR-19a-3p hsa-miR-19b-3p hsa-miR-20a-5p hsa-miR-215-5p hsa-miR-217-5p hsa-miR-25-5p hsa-miR-301a-3p hsa-miR-301b-3p hsa-miR-30c-5p hsa-miR-3176 hsa-miR-3187-3p hsa-miR-3190-5p hsa-miR-330-3p
hsa-miR-335-3p hsa-miR-335-5p hsa-miR-3665 hsa-miR-3666 hsa-miR-370-3p hsa-miR-3922-3p hsa-miR-3934-5p hsa-miR-409-5p hsa-miR-4281 hsa-miR-4295 hsa-miR-4327 hsa-miR-4418 hsa-miR-4435 hsa-miR-4473 hsa-miR-4529-5p hsa-miR-454-3p hsa-miR-455-3p hsa-miR-4671-3p hsa-miR-5089-3p hsa-miR-509-3-5p hsa-miR-509-5p hsa-miR-513c-5p hsa-miR-514b-5p hsa-miR-520d-5p hsa-miR-524-5p
hsa-miR-548aj-5p hsa-miR-548aw hsa-miR-548c-3p hsa-miR-548f-5p hsa-miR-548g-5p hsa-miR-548x-5p hsa-miR-5587-5p hsa-miR-615-3p hsa-miR-6499-3p hsa-miR-6504-3p hsa-miR-6511b-5p hsa-miR-6516-5p hsa-miR-657 hsa-miR-6807-3p hsa-miR-6807-5p hsa-miR-6811-5p hsa-miR-6835-3p hsa-miR-6893-3p hsa-miR-7-5p hsa-miR-7153-3p hsa-miR-877-3p hsa-miR-92a-3p hsa-miR-92b-3p

microRNA set: lamellar body (GO:0042599)
